# RORB+ LAMA4+ Layer 3-5 Glutamatergic Neuron CL0000679

Organism: Homo sapiens
Source: Enrichr library Azimuth Cell Types 2021
Set type: marker genes of a cell type
Resource: https://azimuth.hubmapconsortium.org/

Genes (10):
RORA, DACH1, RMST, RORB, TRPC3, ANTXR2, CUX2, IL1RAP, LAMA4, PLCH1
